Organism: Homo sapiens
Source: Harmonizome dataset ChEA Transcription Factor Binding Site Profiles
Set type: transcription factor binding site profile
Association: gene-transcription factor binding site profile associations from low-throughput or high-throughput transcription factor functional studies
Measurement: association by data aggregation

Genes (898):
EXPH5 CD69 CAPN6 LINS1 AQP3 KBTBD6 ELAVL2 H3-3A UVRAG EIF3F SEC23B TNFRSF13C RORC PRPF40B RPE SLC3A2 ZMPSTE24 RSPH4A OR10T2 ANO6 COQ4 ZNF224 SH2D1A TMTC3 DYNC2LI1
CD1B WBP1L CTNNB1 GLIPR1 ATF6 IGF2BP3 NDUFB6 PPIB ZNF337 NANOS1 MAN2A1 AP5S1 CHD2 PSIP1 KCNA6 THOC1 SYNM ZNF233 GABRA4 CRYBB3 CACNA1I CHD3 ADARB2 SCRG1 IRF2BP2
CTDSP1 UBE2J1 DOK5 MNAT1 CASS4 CCDC34 BTRC HMGCR LRRC41 PRKCI MRPL22 SNAP25 CLIC3 GADD45A ZNF133 HAS3 MTA2 IGLL1 KRT1 DYNC1I2 MAPK8IP1 GSPT2 DPAGT1 MAP3K13 VNN2
SPTA1 STAM CD53 CTTN AP2A2 RBFOX1 SDCCAG8 SLC38A1 GRHL3 PSMD11 EIF1B CSPP1 H1-2 RGCC ANKRD10 DLX2 UBXN10 BRINP1 HK2 ATG3 STAT3 NOG SMARCAL1 SAMHD1 CCT7
RAB8B TNFAIP3 GJA1 ETV1 LIG4 PRMT2 PDLIM3 GAD2 COX7C TDRD7 CBFA2T3 HOXD12 SESN3 TOX NSD1 OR4K5 ACADM CCDC57 AEBP1 LAT2 SNRNP27 FBXO11 AXIN2 SASH3 TAGAP
SNRNP70 MARK2 SOX17 TRIM47 ARMC12 CKLF EVI2B SMAD5 EVI2A PPDPFL SNRPA CRHR1 ATG4C HAPSTR1 TFIP11 H2AC16 HUS1 WSB1 LIPG RPL41 GPSM3 BAZ1B ATG101 BIRC3 TCHHL1
EIF2S3 CLPB SLA STAMBPL1 ARPP21 FLT1 GTF2I FAM32A OR2L13 KCTD20 STMN2 ERLEC1 MXRA7 GUK1 PCM1 H4C12 GRM7 NKD1 RTL9 CABP1 DOHH AP2S1 NOX4 STT3B DYRK1B
SNORA55 OR5T3 MAPRE2 CD163L1 MCF2L MRPL32 MRPS18B RUNX1 OSBPL8 SNUPN PPP1R16B ATP11C CCNI H2BC13 SLC8A1 PCYT1B TAAR1 ARK2N RMC1 BRD2 TMEM186 MIA2 LRRC1 HAO1 MYO18B
RASSF5 ITLN2 HSF1 STK38L KIFAP3 SNAPC3 R3HDM2 LAMC1 PNPLA6 CCDC28A POLI OR52N4 SGO1 DNTT C17orf75 RAB24 ATOH8 SNURF SPAG8 CORO6 ICOS LEF1 HEMGN GRK5 TFPT
PRG1 CASP8 RBPMS HNRNPUL1 ZNF219 WASHC4 MSL2 FGF18 FUT8 HERC5 H4C5 PGLYRP4 MIR424 TTC9C ENOX2 DMD LZTS2 LYSMD2 NUFIP2 TLE4 B3GALT2 MIR325 PAN2 FLI1 TMEM69
PPTC7 SLC30A6 DARS2 MRPL24 MAB21L1 SF1 SCML1 EFNA5 FBXW7 SUPT7L PATE1 CTNND1 EN1 APC IL1R2 SNAPC1 IQGAP2 EMILIN1 DMWD RCAN1 H2AC6 SELENOF LRCH1 CDCA7 SLC17A8
H4C8 GATC CTDP1 MTURN TGIF1 MGAT4B NCKAP1 NUP85 FAAP20 NR4A2 STAG2 OSTN EML3 SLIT1 SERGEF DAPK1 TFEC CDH10 CTU1 LY6E APOL6 SRRT EED PHF12 FBXO8
ADD3 P2RX1 SUCLG1 MIDEAS FBXW8 ATP6V0E2 CNBP C1orf105 RXFP1 SNTB2 SNRPN SMAD3 RGN AKT1S1 CYP24A1 PRKACA RAB3D SRI FEM1A ATL1 LHX2 CRLF3 STEAP2 BDNF TPM1
RNASE6 OR6T1 EFEMP1 RNF125 MTMR4 ASCL4 ATP6V0B ESAM CSTF2T ZRANB3 TBL1X EFHC2 MRPL12 KLF12 IKZF1 PIKFYVE HPS4 BUB1 SYNRG ARID1A MX2 OR1N2 ZFYVE9 UPP2 FUT9
RBSN SLC43A3 SLC6A14 TDP2 BMP4 DCN CDC25B FAM216A ANK3 TARS3 MAT2B STIM2 SLC26A9 S100A10 REG4 ARHGAP24 RPRM H2AX FCRLB MINDY2 ARID5A RUNX2 IFIT3 C1orf174 HMGN5
LOC400965 PPP2R5C PALD1 PAX6 XRN1 BATF ATP6V0A1 ARHGEF12 RAG2 NAPA PPP2R5A HGF MARCHF10 ZNF136 ALG13 FGFR1 TEX2 PCNT CAMKMT ARRDC3 RBM3 ARHGAP18 DMTN EMID1 IL17RA
NNT SERPINB8 IL6R HOXA9 RHOH CCPG1 PEX13 RPS3A PDC TRPC6 TENT5C GPR12 PATZ1 GREB1L HEXIM1 LIN28A PRKACG POU3F3 ANKRD35 SOHLH2 ZMYM4 ERMN SUPT16H TUBB4B TRMT10C
SHMT1 DDX59 ANKRD26 SERPINE1 SON TRRAP VAPA B3GALT1 SPTAN1 RAB3GAP1 FLJ32955 DIAPH2 SSBP4 RHOJ ANO4 VPS13A TPM4 FLJ44313 POLR3C ASB11 CEP290 SERPINA7 NUP62 H3-3B FYN
SOCS7 HIPK1 FSTL5 METTL3 LATS1 UBE3C LHX1 FGR EIF3J ETS1 ORMDL3 KLHL4 CFLAR PSMA6 OSGIN2 RASA3 CLDN3 PHF20 INTS8 LCP2 KCNIP4 PITX2 NR3C2 ACP3 CCM2
PHC1 WAS ITGAL WDR44 MAPDA HILPDA PTGDS DCPH1 CREG1 GOLGA2 TLN1 MIR361 THRAP3 BAMBI ASCL1 RGMB HERPUD1 NFE2 PRKAR1A UQCR10 NMT2 USF1 SOCS2 NRK LOC153684
GZMA RAPH1 BMAL1 CDKN1B LHX5 HNF4G CLASP1 SRPK2 SLC6A3 GNG12 RXFP3 DMTF1 ACSL3 LYZ WDR1 VPS26A SIDT2 GRIA2 OR51L1 CPSF6 FGF13 ATP11B AAK1 ATP2B1 CDK13
ATRNL1 TMX4 EGR2 ETV6 H4C16 GSC HOXB2 STK17A CHMP2B LRRC25 QPCT RALA TRAPPC10 UTP11 PJA2 LDHB PSMA3 MKI67 NOL3 C3orf52 ZBTB7B NABP1 SIX6 CNOT4 GALNT6
MRO NEIL1 OR4K17 HPCAL1 EGR1 PTK2 TBKBP1 PSMB5 INPP5F DNTTIP2 H3C2 DDX23 CYP2E1 ADPRM YY2 ANK2 COLEC11 YBX1 RIOK2 CIAO2A SOX4 RAB30 ITPRIP ANKRD44 OLIG2
ABLIM1 PRCC BOLA1 GLOD4 PRKD2 BNC2 HSPA2 ADORA2A SC5D DSTN RAD21 ACVR2A SHQ1 ELP3 DHCR24 TJP1 MYL1 ING4 RASSF4 ARHGEF2 SDE2 TMEM62 ACP1 TRIB1 NUDT10
RAD51AP1 FZD6 TRAT1 RBMX2 GLI3 CNPY2 ASB5 WDFY3 BRIP1 CORO7 CAND1 CEP68 NET1 PRDM5 CLEC2B ACE2 RASL11B SART3 CEP44 RCN2 CYFIP2 SLC38A2 STK16 MYF6 CHI3L2
ADAMTS19 PTPN22 COMMD3 MOB3B DDX3X IKZF2 ZNF583 NFE2L2 SSTR1 CHCHD2 CD5L POU2F1 TNFRSF10D HMGN4 PPP2R3C CD164 PRR4 NPAS4 KIF2B GPC5 GSK3A CDH12 ST8SIA4 KCNAB2 MS4A3
STX16 MOS LINC01565 BAIAP2 HHIP BHLHE41 EIF5A FGF9 PCDH10 DTNA ACTL6A DMBT1 SLC38A12 RAB40C NAV3 LENEP SPTY2D1 CTTNBP2 PEG3 KTN1 FURIN IL18RAP RORA WDR46 MORC4
TREML2 CTNNA3 ST7L MKRN3 TBL1XR1 PTGDR FST ANTXR1 VASP PPARGC1A ARFGAP1 PGC TGM6 IRAG2 TBXAS1 MET GFRAL EIF4E KPNA4 IDNK FOXP2 TMEM123 ERBIN SLC17A7 LIN37
LURAP1L KCNA3 SCHIP1 RETNLB OR8K5 LDLRAD4 CYP51A1 MRPL14 BLZF1 PHAF1 PCDHB9 PAPSS1 DGAT2 LOC399900 DLL1 NKX2-3 IL16 KRIT1 CLCA1 EDN3 RFX3 CD1A NDFIP1 ZNF665 AFF4
PCDHB4 DEK CUL9 PLEKHA1 BCL11A NEK11 TCF12 SLCO1A2 CCL1 VWCE CD3E IRX2-DT ZNF407 CTH PRRG3 XPC CREBBP STK17B CBLL1 ARHGAP45 API5 SLC6A5 GRM3 ZBP1 NOP14
SNORA73A LINC00574 STIP1 NACC1 LMO2 TBC1D1 TC2N CLDN9 HOXD8 SLC39A9 VRK2 TRUB2 UBC CAMSAP2 CORO1A TTYH3 ARHGEF3 S100A11 PLCB4 CALCOCO2 HELLS H2AZ2 ADAMTS1 KRT10 MTA3
PITPNB TMIGD1 SPN PTPN14 RPS15 ATP13A4 MND1 NFATC1 PDE3B LYST RDH10 IER5 RAP2B ARHGEF10 FOXF2 SCFD2 ZNF225 YBX3 DLGAP2 PRPF31 ZSCAN21 APBB2 SAMD3 WDR81 STAU2
SMUG1 HMG20A ETFDH CA5B PCDHB11 RXRA TNNI3K FTL RHOG PGAM2 USP44 SLC7A8 PAX3 PANX1 TNFSF4 TMX3 PRKAB1 PELO ADGRG7 CLDN10 DNAI3 CPEB4 SCN3A RPL36AL LCP1
NME1 ARHGAP6 MTHFD2L PLAGL1 BHLHA15 C18ORF21 IARS1 NBEA LCK TRAF2 RAB43 RRM1 GPR148 SLC9D1 ZHX1 H1-5 CELF2 FTSJ3 XAF1 VANGL1 PI16 STYK1 DIABLO NPM1 ZNF541
FUS WDR36 CHM CNKSR2 H1-0 PEX26 KNL1 HNRNPA0 TP53BP2 RAPGEF6 HEY1 CDT1 JARID2 ANXA1 SNAP91 SRSF5 INTU ACOX1 NCLN IGFBP7 DNAJA3 ADIPOR2 NMUR2 SET GLG1
LSM8 PYGM GTF2A1 VPS37A OGN METTL6 CSTA POMT1 ITGB1 PTEN ITGA4 CD28 STIM1 NFE2L1 PRDX1 RMI1 NT5M SFT2D2 ZFHX4 NDC1 HCN1 TIAM1 RNF168

Gene list: RUNX1-17652178-JURKAT-HUMAN
Study: PMID:17652178
